# otosclerosis

Organism: Rattus norvegicus
Source: Rat Genome Database disease ontology annotations
Evidence codes: ISO sequence orthology

An otitis interna characterized by isolated endochondral bone sclerosis of the labyrinthine capsule.

Genes annotated directly (6):
- Agt (angiotensinogen): ISO PMID:18491423
- Bmp2 (bone morphogenetic protein 2): susceptibility, ISO PMID:18021008
- Bmp4 (bone morphogenetic protein 4): ISO PMID:24492129 | susceptibility, ISO PMID:18021008
- Col1a1 (collagen type I alpha 1 chain): susceptibility, ISO PMID:17489845
- RT1-CE13 (RT1 class I, locus CE13): susceptibility, ISO PMID:22471616
- Vdr (vitamin D receptor): ISO PMID:23639864

Shown not to apply (2):
- Agt : no association, ISO PMID:19503013
- Vdr : no association, ISO PMID:23639864

Further genes annotated to more specific terms (2):
- Foxl1 (forkhead box L1)
- Pkd1l2 (polycystin 1 like 2)

Identifier: DOID:12185
Synonyms: otoscleroses; otospongioses; otospongiosis; OTS
Parent terms: is a autosomal dominant disease; is a inner ear disease
Child terms with annotated genes: otosclerosis 4 (1); otosclerosis 11 (1)
